Organism: Aspergillus nidulans FGSC A4
Source: Gene Ontology annotations
Aspect: molecular function
Evidence codes: IBA biological aspect of ancestor; IEA electronic annotation

Genes annotated directly (4):
- ANIA_09467: enables, IBA
- ANIA_07750 (uncharacterized protein): enables, IBA
- ANIA_05814 (protein jipA): enables, IBA
- ANIA_10088: enables, IEA

Further genes annotated to more specific terms (2):
rrd1, rrd2

GO term: protein phosphatase activator activity
Binds to and increases the activity of a protein phosphatase.
Identifier: GO:0072542
Parent terms: is a phosphatase activator activity; is a protein phosphatase regulator activity
Child terms with annotated genes: protein tyrosine phosphatase activator activity (2)
